Structure: R4BR
Species: Caenorhabditis elegans
Database: Alliance of Genome Resources curated wild-type expression
Description: Post-embryonic cell of pedigree V6R.pppapapa, male sensory rays, neuron, darkly staining tip, open to outside.
Identifier: WBbt:0004027
Synonyms: V6R.pppapapa
Parent terms: is a post-embryonic cell; is a R4B; part of ray 4 right

Genes expressed here (29):
- cwp-5 (Coexpressed With Polycystins): (Nematoda Life Stage, in situ reporter) PMID:20223935
- klp-6 (Kinesin-like protein): (Nematoda Life Stage, in situ reporter) PMID:15753033
- lov-1 (Location of vulva defective 1): (Nematoda Life Stage, in situ reporter) PMID:10517638; (Nematoda Life Stage, in situ reporter) PMID:15563610
- bbs-2 (BBSome complex member bbs-2): (Nematoda Life Stage, in situ reporter) PMID:14520415
- ins-2 (putative insulin-like peptide beta-type 2): (Nematoda Life Stage, in situ reporter) PMID:11274053
- sto-3 (Stomatin-3): (Nematoda Life Stage, in situ reporter) PMID:32550466
- arl-13 (ADP-ribosylation factor-like protein 13B): (Nematoda Life Stage, in situ reporter) PMID:15314642
- osm-9 (Ion transport domain-containing protein): (Nematoda Life Stage, in situ reporter) PMID:18037411
- nphp-4 (uncharacterized protein): (Nematoda Life Stage, in situ reporter) PMID:15817158
- pkd-2 (Polycystin-2): (Nematoda Life Stage, immunohistochemistry) PMID:11553327; (Nematoda Life Stage, in situ reporter) PMID:15753033; 5 more
- eat-20 (Abnormal pharyngeal pumping eat-20): (Nematoda Life Stage, immunohistochemistry) PMID:10655217
- osm-5 (Intraflagellar transport protein 88 homolog): (Nematoda Life Stage, in situ reporter) PMID:11290289; (Nematoda Life Stage, immunohistochemistry) PMID:11290289
- sop-3 (Mediator complex subunit 1;Mediator of RNA polymerase II transcription subunit 1.1): (Nematoda Life Stage, in situ reporter) PMID:11171401
- unc-130 (Forkhead box protein unc-130): (Nematoda Life Stage, in situ reporter) PMID:11018016
- osm-12 (BBSome complex member bbs-7): (Nematoda Life Stage, in situ reporter) PMID:14520415
- ida-1 (Receptor-type tyrosine-protein phosphatase-like ida-1): (Nematoda Life Stage, in situ reporter) PMID:11086294
- arl-6 (ADP-ribosylation factor-like protein 6): (Nematoda Life Stage, in situ reporter) PMID:15314642
- atp-2 (ATP synthase subunit beta, mitochondrial): (Nematoda Life Stage, in situ reporter) PMID:15563610
- bbs-5 (BBSome complex member bbs-5): (Nematoda Life Stage, in situ reporter) PMID:15137946
- bbs-1 (BBSome complex member BBS1): (Nematoda Life Stage, in situ reporter) PMID:14520415
- stam-1 (Signal transducing adapter molecule 1): (Nematoda Life Stage, in situ reporter) PMID:17581863
- che-13 (Intraflagellar transport protein che-13): (Nematoda Life Stage, in situ reporter) PMID:12651157
- mab-3 (Protein male abnormal 3): (Nematoda Life Stage, in situ reporter) PMID:11003845
- ldb-1 (LIM domain-binding protein 1;LIM interaction domain-containing protein): (Nematoda Life Stage, in situ reporter) PMID:10993673
- mec-6 (Mechanosensory abnormality protein 6): (Nematoda Life Stage, in situ reporter) PMID:12478294
- nphp-1 (Nephrocystin-1-like protein): (Nematoda Life Stage, in situ reporter) PMID:15817158
- mab-20 (Semaphorin-2A): (Nematoda Life Stage, in situ reporter) PMID:10648234
- che-2 (WD_REPEATS_REGION domain-containing protein): (Nematoda Life Stage, in situ reporter) PMID:10518500
- bbs-8 (Tetratricopeptide repeat protein 8): (Nematoda Life Stage, in situ reporter) PMID:14520415
